Organism: Homo sapiens
Source: miEAA, miRTarBase mature

microRNAs (16):
- hsa-miR-6510-5p
- hsa-miR-500b-3p
- hsa-miR-4724-5p
- hsa-miR-6736-3p
- hsa-miR-5696
- hsa-miR-2115-5p
- hsa-miR-4267
- hsa-miR-205-5p
- hsa-miR-342-3p
- hsa-miR-579-3p
- hsa-miR-6756-3p
- hsa-miR-9500
- hsa-miR-3127-3p
- hsa-miR-1228-3p
- hsa-miR-2681-5p
- hsa-miR-664b-3p

microRNA set: TNFSF8
